Organism: Schizosaccharomyces pombe
Source: PomBase single-locus phenotype annotations

Genes whose perturbation gives this phenotype (1):
- clr3 (class 2 histone deacetylase Clr3): clr3delta (deletion, Chromatin immunoprecipitation experiment) PMID:41786738

Phenotype: FYPO:0010072
Identifier: FYPO:0010072
